Organism: Saccharomyces cerevisiae S288C
Source: Gene Ontology annotations
Aspect: molecular function
Evidence codes: IDA direct assay; IEA electronic annotation; IMP mutant phenotype

Genes annotated directly (2):
- MCA1 (Ca(2+)-dependent cysteine protease MCA1): enables, IDA PMID:22761449; IMP PMID:22761449; IDA (has input DDI1) PMID:29363267
- RIM13 (Rim13p): enables, IEA

GO term: calcium-dependent cysteine-type endopeptidase activity
Catalysis of the hydrolysis of nonterminal peptide bonds in a polypeptide chain by a mechanism using a cysteine residue at the enzyme active center, and requiring the presence of calcium.
Identifier: GO:0004198
Parent terms: is a cysteine-type endopeptidase activity
